# mmu-miR-208b-3p

Organism: Mus musculus
Source: RegNetwork

Targets (234):
4930550C14Rik, Abcg3, Adhfe1, Aftph, AI593442, Aldh18a1, Amotl1, Amz2, Ankrd40, Apoh, Arglu1, Arid2, Arrdc3, Asap2, Asb7, Asf1b, Atg4a, Atp2b1, Atp2c1, B3galt1, BC018507, Bcas3, Bcl11b, Bcl7a, Bloc1s5,
Bltp1, Bnc1, Btla, Ccdc88a, Cd53, Cdc27, Cdc6, Cdca4, Cdh2, Cdh8, Cdk14, Cdk8, Cdkn1a, Cdyl2, Celf2, Chd9, Cnbp, Cnksr2, Cnot9, Cnpy4, Col19a1, Col4a3, Colq, Commd8, Crppa,
Csnk1a1, Csnk2a2, Cxxc5, Dcaf12, Dcbld1, Ddhd1, Defb43, Desi2, Dhtkd1, Dlc1, Dmrtc1a, Dop1a, E2f5, Ebf1, Ednrb, Eea1, Eif3j1, Eif4g2, Eif5a, Elavl2, Elavl4, Eml4, Enoph1, Ermap, Errfi1,
Ets1, Eya4, Fam124b, Fbxo42, Fbxw14, Fndc3a, Fnip1, Foxc2, Foxp2, Gabra6, Gata4, Gcsh, Gdap1, Glycam1, Glyr1, Gmnn, Gnaq, Gpm6a, Gpr158, Gxylt1, Hdhd2, Hic2, Hnrnpa0, Hnrnpd, Hnrnpr,
Hoxa4, Hoxd3, Hp1bp3, Ilf3, Inava, Inpp5a, Insig2, Irf2bpl, Itsn2, Kansl1, Katnbl1, Kdm7a, Ktn1, Lamp2, Leo1, Lrp2, Lrrk2, Lrrtm1, Luzp2, Mapkapk3, Med13, Mfsd6, Mia2, Mier3, Mrps33,
Mtf2, Nav2, Necab3, Nfyb, Nin, Nlk, Nmnat3, Noct, Nop58, Nova1, Nr2f6, Nr4a1, Nr6a1, Nrn1, Nxpe4, Omg, Osbp, Osbpl1a, Pacs2, Paip2, Pfdn4, Phf20l1, Phf21b, Phf6, Pkmyt1,
Poglut2, Pogz, Polr3d, Ppig, Ppp3cb, Prkag1, Prpf4b, Prpsap2, Ptbp2, Ptpdc1, Ptprg, Pxylp1, Qki, Rab5c, Ranbp9, Rbm18, Rcl1, Rcn1, Reep1, Reps1, Rfx7, Rin2, Riox2, Rmnd5a, Rnf126,
Rnf144a, Rspry1, Rybp, Scamp1, Selenok, Serinc3, Sfrp2, Sgms1, Sh3bgrl3, Shisa6, Slc23a3, Slc24a2, Slc35f3, Slc41a1, Slc72a1, Snrk, Snx2, Socs2, Sos2, Sox6, Sp3, Srcin1, Srpk2, Stk24, Sybu,
Tbc1d22b, Tcf12, Tesk2, Timm17b, Timm8a1, Tle4, Tm9sf4, Tmbim6, Tmeff1, Tmem202, Tmem87a, Tmtc2, Top1, Tox, Tpx2, Trpm3, Tspan12, Ttn, Txnrd1, Ubn2, Uqcrfs1, Usp37, Usp9x, Utp18, Vav3,
Vrtn, Yes1, Ywhaz, Zc3h11a, Zeb2, Zfp148, Zfp322a, Zfp428, Zfp64
